# pterygoid process

Organism: Danio rerio
Source: ZFIN single-gene phenotypes, by affected structure or process
Aspect: zebrafish anatomy

A medial cartilaginous spur that develops from the dorsomedial edge of the palatoquadrate.  It is derived from cells located in the maxillary prominence of the first pharyngeal arch and gives rise to the metapterygoid.

Genes whose perturbation gives this phenotype (2):
- kat2a (lysine acetyltransferase 2A): (decreased size) kat2a<co1007/co1007> (AB) ZDB-PUB-181115-3
- kat2b (lysine acetyltransferase 2B): (decreased size) kat2b<co1008/co1008> (AB) ZDB-PUB-181115-3

Identifier: ZFA:0005902
Parent terms: is a anatomical entity; is a cartilaginous projection; part of palatoquadrate cartilage
